# acetolactate synthase activity

Organism: Aspergillus nidulans FGSC A4
Source: Gene Ontology annotations
Aspect: molecular function
Evidence codes: IBA biological aspect of ancestor; IEA electronic annotation; IMP mutant phenotype; ISA sequence alignment

Catalysis of the reaction: H+ + 2 pyruvate = (2S)-2-acetolactate + CO2. Can also convert 2-oxobutanoate and pyruvate to (S)-2-ethyl-2-hydroxy-3-oxobutanoate.

Genes annotated directly (4):
- ANIA_04345 (thiamine pyrophosphate-binding protein): enables, IBA
- ANIA_04430 (acetolactate synthase regulatory subunit): contributes to, IMP PMID:20081005; IEA; ISA PMID:20081005
- ANIA_04956 (acetolactate synthase catalytic subunit): enables, IEA | contributes to, IMP PMID:20081005; ISA PMID:20081005
- ANIA_10808 (putative thiamine pyrophosphate enzyme): enables, IBA

Identifier: GO:0003984
Parent terms: is a transketolase or transaldolase activity
